# hsa-miR-193a-3p

Organism: Homo sapiens
Source: Harmonizome dataset TargetScan Predicted Nonconserved microRNA Targets
Set type: microRNA
Association: target gene-microRNA associations predicted using nonconserved miRNA seed sequences
Measurement: association by computational motif search

Genes (255):
RAPGEF6, RTN4IP1, TAPT1, LYRM2, MED21, COX11, SF3A1, KLB, AJUBA, TNFAIP1, SPATA7, VN1R1, ZNF385B, TAF7L, CLTC, ATF7IP2, TIMM8B, EARS2, SPNS3, HEMK1, GPR75-ASB3, HSBP1, ZBTB6, P2RX5, PRNP,
LIMS1, PABIR3, SON, ALOX5, PTPN9, TBC1D20, USP53, EIF2AK1, USP32, H2AJ, UPRT, CERS1, ST3GAL4, CHRNB1, SCP2, FAM114A2, PPA2, SMG6, ASB3, EIF4B, TREML2, PLEKHG7, TMEM39A, GABBR1, LRTM2,
ZBTB38, GMEB1, ARFIP1, DLST, FAM53C, COMMD9, PAK4, YIF1B, ZNF346, PSMA5, USP6, ATM, DOK3, ITPR2, CRTC1, F9, CRB2, RBMXL1, MYCN, MLH3, NT5M, PSRC1, SENP5, MECR, SVEP1,
TRIM62, PMAIP1, PRSS12, NFKBIE, SCN1A, DPY19L1, IFT88, WDR7, KAZALD1, ANKRD54, FAM221B, TMEM150C, GPLD1, CMBL, NF2, TANGO2, ADGRE5, AREL1, CSTF1, RGMA, AIMP2, PLXNA2, CYP4F8, CCDC32, CREBZF,
TET3, ADRA2B, KCTD16, CAB39, CCDC28A, POLR1F, HHAT, LPCAT1, ING1, ADARB1, NNAT, PIGA, ABCB10, CRK, ENPP1, PER3, DNAAF4, TCF7L2, KATNBL1, SLC1A1, FIBCD1, RSRC2, NET1, UBN2, OAS2,
RPAIN, PDCD2, IRF1, GPR20, NAGA, RPL27A, ZNF710, C1QBP, MUM1, PHLDA2, DDX43, NAA50, AGTPBP1, BCL2L10, RNF146, MCCC1, GPHRA, NUDT12, ABI2, RPGR, RETREG2, GPHRB, TPP1, C15orf32, MORC4,
C6orf118, RUSC1, DNAJB7, FHDC1, XPNPEP1, NUP50, DEF8, MRPS18B, NOP14, DYRK2, PLAA, MTHFD1, RALGAPB, CMTM7, HECTD3, DISC1, FCHSD2, PDPR, PXYLP1, ENAM, MARCKSL1, JOSD1, SKA3, IRS2, PSD2,
STEAP2, POU2F3, ZNF33A, R3HDM1, GPR137C, PYROXD1, TMPPE, PGAP1, FBXL5, CCDC85C, ZNF181, NUDT21, GSTM3, PDE1A, C1orf50, SLC16A6, SIRT7, MARF1, MYO18B, ARPC5, IDE, SCYL3, COPS3, WFDC8, HACE1,
CST6, EPB41L4B, CCNC, MDH2, ICOS, MFN1, RAP1GAP2, RHAG, ZBTB5, NRSN1, SEPTIN3, AKAP6, GART, STX3, SYF2, OPHN1, SYTL5, CLEC10A, RHOH, LUZP1, AVPR1A, RRAS2, CLDN19, MYLK3, HACD2,
ZFYVE26, SS18L1, WSB2, THSD7A, RTF1, C5orf63, MBLAC1, SART3, ZNF510, COL4A3, MTMR12, ASPHD2, IMMP2L, ARHGEF6, TNFRSF21, ARL4C, SETD7, DNAJC13, SLC6A12, P2RY2, CTNND2, LVRN, ADAP2, PGM3, PEX13,
PLA2G4D, TSPAN33, COX15, DLG1, PPM1F

Link: http://www.targetscan.org/cgi-bin/targetscan/vert_70/targetscan.cgi?mirg=hsa-miR-193a-3p
